Organism: Homo sapiens
Source: ChEA3 tissue library, skin
Content: genes co-expressed with the factor in samples of this tissue

Co-expressed genes (300):
GRIP1, L3MBTL4, NFIB, ZNF711, NPNT, NEBL, BRWD3, FAM13C, MBTD1, RMND5A, PPM1B, FGFR2, PPM1L, GCA, FAM135A, HIPK1, NCOA2, BCL11B, P2RY1, KMT2E, OTUD7A, REEP1, TDRD5, PGAP1, MAP3K1,
TIAM1, UBE4B, PANK1, KIF21A, PCMTD1, ELAVL4, SPRY1, GAN, ATF7IP, ATAD2B, DLG2, MYB, FBXW7, BCL11A, NAB1, AXIN2, PLEKHA1, CLCN3, ITM2A, SLITRK2, H3-3A, RP11-626K17.5, CPE, ZMYM2, PPP4R3A,
MRTFB, ID4, PDCD4, VANGL2, PREPL, RP11-313I2.13, GRHL2, RALYL, AFTPH, CLEC2A, CD1A, ANKRD46, TPRG1, HOOK1, CD1E, TET3, AUTS2, ALG13, CLPX, SHTN1, RETREG1, ZBTB18, AFF1, ZNF273, MKRN1,
GLCCI1, GTF2IP1, YTHDC1, SLC19A2, ZBTB33, C11orf71, SIAH1, PELI2, BTC, TMEM106B, PPP1R2, RNF38, KDM2B, AADACL2, LRRC8B, REST, LSM14A, PCF11, CLDN8, RORA, FEM1B, CPEB2, DPRXP7, HOOK3, YTHDC2,
ENDOU, NAP1L2, ARL5A, ZFP14, VPS36, TFDP2, PANK3, GATM, NEXMIF, NFIA, CA13, DAAM1, SMARCAD1, PCDHB14, P2RY14, POLR2M, MAF, ETV3, ATP7A, HAL, PCDHB4, TULP4, NPY1R, ZC3H11A, XK,
MPP7, RAB14, SH3BP2, SLC22A3, SETBP1, EGLN1, ASXL3, TMEM200C, LRIG2, FOLH1B, MIER3, LRRC1, HEY2, ZNF772, PHF10, TRIM33, CNTNAP3B, SMARCA2, TAF1, CXADR, MYO3A, LDLRAD3, CPEB3, FAM76B, CUL3,
SRRM1, SLC15A1, MYO6, ZC3H6, YPEL2, CTDSPL2, LIFR, UBN2, RABGAP1L, GCH1, GMCL1P2, HLF, CLINT1, SH3D19, SLC16A10, NTRK3, ARHGEF35, RAB6A, EFNA5, OSBPL9P4, GJA1, CD9, ZC2HC1A, CYYR1, OTUD1,
ARHGAP12, SUDS3, PDZRN4, ZNF209P, HYCC2, SPAG16, SOX6, CH507-9B2.9, CHPT1, IL33, PLPPR1, SLC9C1, TMEM168, EPS15, NHLRC2, MAP4K5, TRIM43CP, BAZ2B, ZNF431, PLEKHF2, GPRASP3P1, HIPK3, RPL23, ZDHHC21, TNFRSF13C,
PTMA, ZNF418, GIPC2, CDC37L1, TNFRSF19, NDUFA5, MAT2B, TC2N, BPIFC, DMD, BMP7, ARAP2, RP4-730D4.1, RPS20, MMD, RP11-452N17.1, MRFAP1L1, LRATD1, TMEM65, GLB1L3, SPOPL, TSPAN13, RP11-569G9.7, MREG, HACE1,
ABLIM1, TFAP2C, NIPAL1, RABL2A, HOMER2, RAB3D, PHYHIPL, ZNF677, ZNF493, MBNL2, ZFAND6, TJP1, GALNT1, TANC1, CXCR4, TRIT1, ACVR1C, RP11-443I9.1, PPP6C, RAB3IP, JMY, MYLIP, CD2AP, OARD1, FAM153B,
SELENOP, NMNAT3, PLEKHA7, PROS1, AC025335.1, OSBPL8, RP11-35D5.4, ANGPTL5, N4BP2L1, APOOL, PJA2, ZMAT1, FOXO1, OR10T1P, C21orf91, PLEKHG1, KLHL3, GABRA4, CCL15-CCL14, RERGL, CHSY1, CCDC152, SPP2, LMBRD2, ITGA9,
SLC22A5, CNOT6, ZNRF2, SPTLC3, SHPRH, NRXN1, IPMK, CADM1, TRA2A, EGR3, KLRF2, RASSF9, KRT8P35, YTHDF2, RAB1A, DSG1, RP11-504P24.3, USP6, KIF13A, EEF1DP3, DOCK9, HEATR5B, LMBRD1, RAP2A, ADTRP

Transcription factor: CSRNP3 (cysteine and serine rich nuclear protein 3)
